# Colonic eosinophilia

Organism: Homo sapiens
Source: Human Phenotype Ontology gene annotations

An excess of eosinophilic cells in colonic tissue, i.e., eosinophilic infiltration in the colon.

Genes with this phenotype in their diseases (5):
- RNU6ATAC (RNA, U6atac small nuclear): Mendez-Johnson immunoneurologic syndrome (OMIM:621585, 1/1)
- ITGAV (integrin subunit alpha V): immune dysregulation, neurodevelopmental defects, and colitis (OMIM:621375, 2/2)
- ARPC1B (actin related protein 2/3 complex subunit 1B): platelet abnormalities with eosinophilia and immune-mediated inflammatory disease (OMIM:617718, 1/3)
- JAK1 (Janus kinase 1): autoinflammation, immune dysregulation, and eosinophilia (OMIM:618999, 1/1)
- CARD11 (caspase recruitment domain family member 11): immunodeficiency 11b with atopic dermatitis (OMIM:617638, 1/8)

Identifier: HP:0031813
Synonyms: Eosinophilic colitis; Eosinophilic infiltration in the colon
Parent terms: is a Inflammation of the large intestine; is a Gastrointestinal eosinophilia
